Organism: Homo sapiens
Source: ChEA3, ARCHS4 co-expression library
Content: the 300 genes whose expression follows the factor's most closely across public RNA-seq samples

Co-expressed genes (300):
RPSAP48, BTBD7P1, GDPGP1, NEUROD2, HEPACAM, SPATA4, RPS6KA6, RAB12, HNRNPA1P54, ZNF688, CNNM2, KCNJ2, PLEKHA3, PCDHB1, ZNF26, PPARA, MARVELD2, KLLN, USP8, ZNF414, KCNJ3, ZNG1C, LCMT2, TNFSF13B, SLC60A2P1,
RBM22P2, LMOD3, GMFB, SLITRK5, DNASE1, BCDIN3D, WIPF2, ARID3A, NDUFV3, TTC28, PDE11A, CACNA1D, IRF2BPL, ZC3H8, LIPH, HS3ST1, NTNG1, PLD5, SLITRK4, ZNF302, MAFF, LYPD4, SPATA17, PGBD4, FAM184B,
KCNJ15, CACNA1A, NEGR1, PDGFA, SINHCAFP3, NOG, HMGN1P14, MTHFD2P1, TRIM72, CD47, PDZD7, FAM124A, FADS3, PRRG3, EMX2, ME2, NEK8, DNMT3A, CNR2, HTATSF1P1, PAQR7, NEDD4L, ATAD3C, GPM6A, APOOL,
AFMID, GPR85, BPNT1, ZBTB8A, STAG2, AP1M1, PLCE1, LRRC37A, ZNF333, ZBTB8B, CA5A, PTGIR, SLC2A4, ZNF557, CEP43, HNRNPA1P40, ZSWIM1, FGF23, LRTM1, LRAT, SLC25A45, SUZ12P1, MARVELD3, ZNF320, RHD,
TRIM41, FOXP1, NIFKP4, ZNF70, NABP1, SCLY, ALG14, NPFFR1, RNF122, TFAP4, LIN52, BTN3A2, S1PR2, LPIN3, NMTRS-TGA3-1, IGHD1-1, IGHD1-14, IGHD1-20, IGHD1-26, IGHD1-7, IGHD1OR15-1A, IGHD1OR15-1B, IGHD2-21, IGHD4-11, IGHD4-17,
IGHD4-23, IGHD4-4, IGHD4OR15-4A, IGHD4OR15-4B, IGHD5-12, IGHD5-18, IGHD5-24, IGHD5-5, IGHD5OR15-5A, IGHD5OR15-5B, IGHD6-13, IGHD6-19, IGHD6-25, IGHD6-6, IGHD7-27, IGHVIII-22-2, TRBD1, TRDD1, TRDD2, TRDD3, ELOCP4, TRIM60P10Y, TSPY21P, IGHD3OR15-3A, IGHD3OR15-3B,
ELOCP13, MYO3B, KRTAP5-14P, MARCKSL1P2, MIX23, GJD2, YWHAEP2, TSPY16P, VRK3, MIXL1, MTND3P3, NPM1P40, MYO15A, MOGAT3, DCUN1D3, IGHD2OR15-2A, IGHD2OR15-2B, ELOCP9, PPM1K, LRRC69, CDY8P, SULT1A1, SCAND2P, RPS3AP46, TSLIG1,
RPLP0P2, TRIM13, YIPF4, SCUBE1, PCDHGA10, MTND3P20, RNF168, MAST4, DPP6, SLC25A48, ERCC4, ELOCP10, ELOCP34, DAW1, ZNF793, RILPL1, ZNF891, USP27X, OXA1L, GPR35, IGKV2D-36, COMMD4, SFI1, RAD54L2, CDKL1,
MAVS, PCNX2, TTC7B, CADM1, SENP2, APOBEC3D, EYA1, NEUROD1, BAP1, TLCD2, TSLIG3C, FAM221A, TIMM50, RPS6KA5, TMEM266, TTC39C, METTL2A, GPLD1, PPIL6, CRIPTOP1, MORN3, PIAS2, ZNHIT1, GANAB, XPNPEP3,
WIPF3, ZNG1E, CPEB1, SENP7, RSRC1, GEMIN6, OSBPL6, BRK1P2, CEP41, MACC1, RPGRIP1, BTBD9, USP9YP24, SYT14, BROX, ZNF713, SCIN, GTF2H5, SLC35E3, METTL21A, RAD52, ZNF665, STPG1, GTF2IRD2, ZNF556,
THRB, ZNF397, BLTP2, MYO10, IGHVII-67-1, AP4S1, RNF150, DMAC2L, FBXL18, TMEM68, KIN, SMG5, GRAMD4P3, NAALADL2, MMAB, SNX22, BMPR1B, ZNF506, TRIM73, HCAR1, P2RX5-TAX1BP3, ISY1-RAB43, SCYL3, HYPK, SLC9A4,
ELOCP17, ARHGEF26, BCAS4, ZNF527, U2AF2, PKD1L2, UBE2V1P7, COA8, TCF23, SEC61A1, ATP5F1EP2, KIR3DX1, LPAR4, CCNI2, RPL23AP48, FBXO48, RBMY2UP, UBTFL9, ZBTB20, CCNB3P1, RIC8B, U2AF1L4, NMNAT1, EIF4G1, EEF1A1P31

Transcription factor: SHOX (SHOX homeobox)
